Organism: Candida parapsilosis CDC317
Source: Gene Ontology annotations
Aspect: biological process
Evidence codes: IEA electronic annotation

Genes annotated directly (3):
- CPAR2_213400 (cystathionine beta-lyase): acts upstream of or within, IEA
- MET2 (homoserine O-acetyltransferase): acts upstream of or within, IEA
- MET6 (5-methyltetrahydropteroyltriglutamate-homocysteine S-methyltransferase): acts upstream of or within, IEA

GO term: 'de novo' L-methionine biosynthetic process
The chemical reactions and pathways resulting in the formation of L-methionine, the L-enantiomer of (2S)-2-amino-4-(methylsulfanyl)butanoic acid, from simpler components such as L-aspartate or L-homoserine. This process occurs in plants, bacteria, archae and fungi.
Identifier: GO:0071266
Synonyms: 'de novo' L-methionine anabolism; 'de novo' L-methionine biosynthesis; 'de novo' L-methionine formation; 'de novo' L-methionine synthesis
Parent terms: is a L-methionine biosynthetic process
